Organism: Mus musculus
Source: Gene Ontology annotations
Aspect: biological process
Evidence codes: IBA biological aspect of ancestor; IDA direct assay; IEA electronic annotation; IGI genetic interaction; IMP mutant phenotype; ISO sequence orthology

Genes annotated directly (14):
- Zfp36l1 (zinc finger protein 36, C3H type-like 1): acts upstream of or within, IDA PMID:15814898 | involved in, IEA
- Pde12 (phosphodiesterase 12): involved in, IEA; ISO
- Zfp36l2 (zinc finger protein 36, C3H type-like 2): acts upstream of or within, IDA PMID:15814898 | involved in, IEA
- Cnot1 (CCR4-NOT transcription complex, subunit 1): involved in, IBA
- Zfp36 (zinc finger protein 36): acts upstream of or within, IDA PMID:15814898 | involved in, IEA; ISO
- Zfp36l3 (zinc finger protein 36, C3H type-like 3): acts upstream of or within, IDA PMID:15814898 | involved in, IEA
- Cnot7 (CCR4-NOT transcription complex, subunit 7): involved in, IBA
- Pan3 (PAN3 poly(A) specific ribonuclease subunit): involved in, IEA
- Pan2 (PAN2 poly(A) specific ribonuclease subunit): involved in, IEA
- Rc3h2 (ring finger and CCCH-type zinc finger domains 2): involved in, IGI with UniProtKB:Q8IU60 PMID:28165457; IBA
- Cnot8 (CCR4-NOT transcription complex, subunit 8): involved in, IBA
- Rc3h1 (RING CCCH (C3H) domains 1): involved in, IMP PMID:26000482; IBA; IEA; ISO
- Pabpn1l (poly(A)binding protein nuclear 1-like): acts upstream of or within, IMP PMID:32558204 | involved in, IBA
- Cnot6l (CCR4-NOT transcription complex, subunit 6-like): acts upstream of or within, IMP PMID:17452450

Further genes annotated to more specific terms (21):
Caprin1, Cnot2, Cnot3, Cnot4, Cnot6, Cnot9, Dcp1a, Dcp1b, Dcp2, Dcps, Epha4, Fmr1, Lsm1, Mlh1, Noct, Parn, Patl1, Patl2, Pnldc1, Samd4, Samd4b

GO term: nuclear-transcribed mRNA catabolic process, deadenylation-dependent decay
A major pathway of degradation of nuclear-transcribed mRNAs that proceeds through a series of ordered steps that includes poly(A) tail shortening and that can regulate mRNA stability.
Identifier: GO:0000288
Synonyms: deadenylation-dependent mRNA decay; mRNA breakdown, deadenylation-dependent decay; mRNA catabolic process, deadenylation-dependent; mRNA catabolic process, deadenylylation-dependent; mRNA catabolism, deadenylation-dependent; mRNA catabolism, deadenylylation-dependent
Parent terms: is a nuclear-transcribed mRNA catabolic process; is a mRNA destabilization
Child terms with annotated genes: nuclear-transcribed mRNA poly(A) tail shortening (20); deadenylation-dependent decapping of nuclear-transcribed mRNA (13)
